Gene set: myh7
Organism: Homo sapiens
Source: Harmonizome dataset GeneRIF Biological Term Annotations
Set type: biological term
Association: gene-biological term associations from literature-supported statements describing functions of genes
Measurement: association by literature curation
myosin, heavy chain 7, cardiac muscle, beta. Muscle myosin is a hexameric protein containing 2 heavy chain subunits, 2 alkali light chain subunits, and 2 regulatory light chain subunits. This gene encodes the beta (or slow) heavy chain subunit of cardiac myosin. It is expressed predominantly in normal human ventricle. It is also expressed in skeletal muscle tissues rich in slow-twitch type I muscle fibers. Changes in the relative abundance of this protein and the alpha (or fast) heavy subunit of cardiac myosin correlate with the contractile velocity of cardiac muscle. Its expression is also altered during thyroid hormone depletion and hemodynamic overloading. Mutations in this gene are associated with familial hypertrophic cardiomyopathy, myosin storage myopathy, dilated cardiomyopathy, and Laing early-onset distal myopathy. [provided by RefSeq, Jul 2008] (NCBI Entrez Gene Database, 4625)

Genes (12):
- ACTC1 (actin alpha cardiac muscle 1)
- ANXA2 (annexin A2)
- DES (desmin)
- ENG (endoglin)
- IGFBP7 (insulin like growth factor binding protein 7)
- IRF5 (interferon regulatory factor 5)
- MYBPC1 (myosin binding protein C1)
- MYBPC3 (myosin binding protein C3)
- MYH7 (myosin heavy chain 7)
- TNNI3 (troponin I3, cardiac type)
- TNNT2 (troponin T2, cardiac type)
- TPM1 (tropomyosin 1)
